Gene set: Abnormal Vestibulocochlear Ganglion Morphology MP:0003703
Species: Mus musculus
Database: Enrichr library MGI Mammalian Phenotype Level 4 2024
Set type: genes associated with a phenotype
Resource: http://www.informatics.jax.org/

Genes (15):
- Aldh1a2 (aldehyde dehydrogenase family 1, subfamily A2)
- Chd7 (chromodomain helicase DNA binding protein 7)
- Chrd (chordin)
- Erbb4 (erb-b2 receptor tyrosine kinase 4)
- Fgf3 (fibroblast growth factor 3)
- Fgfr2 (fibroblast growth factor receptor 2)
- Foxi3 (forkhead box I3)
- Hoxa1 (homeobox A1)
- Tbx1 (T-box 1)
- Mcoln3 (mucolipin 3)
- Ntf3 (neurotrophin 3)
- Pax2 (paired box 2)
- Pou4f3 (POU domain, class 4, transcription factor 3)
- Ptch1 (patched 1)
- Rdh10 (retinol dehydrogenase 10 (all-trans))
